# superoxide metabolic process

Organism: Arabidopsis thaliana
Source: Gene Ontology annotations
Aspect: biological process
Evidence codes: IEA electronic annotation

The chemical reactions and pathways involving superoxide, the superoxide anion O2- (superoxide free radical), or any compound containing this species.

Genes annotated directly: involved in, IEA (9):
- MSD1 (manganese superoxide dismutase 1)
- CSD2 (copper/zinc superoxide dismutase 2)
- FSD2 (Fe superoxide dismutase 2)
- FSD3 (Fe superoxide dismutase 3)
- CSD1 (copper/zinc superoxide dismutase 1)
- CCS (copper chaperone for SOD1)
- FSD1 (Fe superoxide dismutase 1)
- CSD3 (copper/zinc superoxide dismutase 3)
- AT3G56350 (Iron/manganese superoxide dismutase family protein)

Further genes annotated to more specific terms (7):
- AT2G46320 (Mitochondrial substrate carrier family protein)
- MTM1
- NTRA (NADPH-dependent thioredoxin reductase A)
- NTRB (NADPH-dependent thioredoxin reductase B)
- NTRC (NADPH-dependent thioredoxin reductase C)
- PAP1
- XDH1 (xanthine dehydrogenase 1)

Identifier: GO:0006801
Synonyms: oxygen free radical metabolic process; oxygen free radical metabolism; superoxide free radical metabolic process; superoxide free radical metabolism; superoxide metabolism
Parent terms: is a reactive oxygen species metabolic process
Child terms with annotated genes: removal of superoxide radicals (15); superoxide anion generation (1)
